Organism: Bos taurus
Source: Gene Ontology annotations
Aspect: biological process
Evidence codes: IEA electronic annotation

Genes annotated directly: involved in, IEA (20):
CHRNA1 CHRNA10 CHRNA2 CHRNA3 CHRNA4 CHRNA5 CHRNA6 CHRNA7 CHRNA9 CHRNB1 CHRNB2 CHRNB3 CHRNB4 CHRND CHRNE CHRNG EEA1 INSYN1 LOC112441549 NOTCH1

Further genes annotated to more specific terms (19):
LRRK2, P2RX3, GLRA4, SLC17A7, ITGAE, GLRA1, GLRA3, MPP2, NPFF, GLRB, P2RX4, GRIN2D, P2RX1, P2RX2, GRIN2B, GRIN2C, P2RX7, P2RX6, NPAS4

GO term: chemical synaptic transmission, postsynaptic
The part of synaptic transmission occurring in the post-synapse: a signal transduction pathway consisting of neurotransmitter receptor activation and its effects on postsynaptic membrane potential and the ionic composition of the postsynaptic cytosol.
Identifier: GO:0099565
Synonyms: postsynaptic process involved in chemical synaptic transmission
Parent terms: is a cell surface receptor signaling pathway; is a nervous system process; part of chemical synaptic transmission
Child terms with annotated genes: excitatory postsynaptic potential (36); inhibitory postsynaptic potential (2)
